ASF1-histone containing complex
Homo sapiens, Harmonizome dataset CORUM Protein Complexes

Link: http://mips.helmholtz-muenchen.de/genre/proj/corum/complexdetails.html?id=2236
Set type: protein complex
Association: protein-protein complex associations from curated complexes
Measurement: association by literature curation

Genes (7):
H3C1, ST13, CHAF1B, ASF1A, ASF1B, NASP, CHEK2
